Organism: Homo sapiens
Source: GeneSigDB
Tissue: Prostate
Study organism: Human
Platform: affy_U133Plus2
Source paper: PMID 19699293, TableS81

Genes (15):
ACSM1, AGR2, AKR1B1, AMACR, ANGPT1, CYP1B1, HPN, MAF, NELL2, PTGDS, RBP1, RGS10, SLC25A6, UAP1, ZNF146

Signature: Prostate_Bienkowska09_16genes
Table S8. The 16 best predictive genes for classifying prostate tumor versus normal prostate tissue as ranked by the gene predictive index. The top five genes constitute the best predictor.
